# MP:0004179 transmission ratio distortion

Organism: Mus musculus
Source: Enrichr library MGI Mammalian Phenotype 2017
Set type: genes associated with a phenotype

Genes (27):
Abl2 Capn2 Capn3 Cd24a Cftr Cpt1a Cttn Cyp17a1 Dyrk1a Fancm Fos Gem Hspd1 Krt19 Mapk1 Nat1 Odf2 Pcsk1 Pcsk4 Ppp1r3b Rlim Shb Supv3l1 Tent5a THUMPD3-AS1
Vav1 Xist
